regulation of nitrogen compound metabolic process
Homo sapiens, Harmonizome dataset GO Biological Process Annotations 2023

Any process that modulates the frequency, rate or extent of the chemical reactions and pathways involving nitrogen or nitrogenous compounds. (Gene Ontology, GO_0051171)

Link: http://amigo.geneontology.org/amigo/term/GO_0051171
Set type: biological process
Association: gene-biological process associations from curated gene annotations
Measurement: association by literature curation

Genes (14):
- ABCA3 (ATP binding cassette subfamily A member 3)
- MFSD2A (MFSD2 lysolipid transporter A, lysophospholipid)
- CNDP1 (carnosine dipeptidase 1)
- LDLR (low density lipoprotein receptor)
- ALDH2 (aldehyde dehydrogenase 2 family member)
- VPS35 (VPS35 retromer complex component)
- SELENOS (selenoprotein S)
- SSH1 (slingshot protein phosphatase 1)
- IFNG (interferon gamma)
- PM20D2 (peptidase M20 domain containing 2)
- APOE (apolipoprotein E)
- GBA1 (glucosylceramidase beta 1)
- ROCK2 (Rho associated coiled-coil containing protein kinase 2)
- TNF (tumor necrosis factor)
